Disease: Acquired schizencephaly
Species: Homo sapiens
Database: Orphanet rare diseases and associated genes
Identifier: ORPHA:485275
Parent terms: is a Schizencephaly

Associated genes (3):
- EMX2 (empty spiracles homeobox 2): major susceptibility factor, PMID:8528262 PMID:9153481 PMID:9359037
- SHH (sonic hedgehog signaling molecule): major susceptibility factor, PMID:19533790 PMID:20157829
- SIX3 (SIX homeobox 3): major susceptibility factor, PMID:20157829
